hyperinsulinism
Saccharomyces cerevisiae S288C, Alliance of Genome Resources disease annotations

A syndrome with excessively high INSULIN levels in the BLOOD. It may cause HYPOGLYCEMIA. Etiology of hyperinsulinism varies, including hypersecretion of a beta cell tumor (INSULINOMA); autoantibodies against insulin (INSULIN ANTIBODIES); defective insulin receptor (INSULIN RESISTANCE); or overuse of exogenous insulin or HYPOGLYCEMIC AGENTS.

Identifier: DOID:2018
Synonyms: Compensatory Hyperinsulinemia; Endogenous Hyperinsulinism; Exogenous Hyperinsulinism; Hyperinsulinemia
Parent terms: is a endocrine pancreas disease; is a syndrome; is a glucose metabolism disease
Child terms with annotated genes: Insulin Resistance (7)
Evidence codes: IEA electronic annotation

Associated genes (65):
- SCH9 (serine/threonine protein kinase SCH9): implicated via orthology, IEA based on AKT2 (Hsa)
- YFH1 (ferroxidase): implicated via orthology, IEA based on FXN (Hsa)
- YPK3 (putative protein kinase YPK3): marker via orthology, IEA based on Rps6kb1 (Rno)
- FKH1 (forkhead family transcription factor FKH1): implicated via orthology, IEA based on FOXC2 (Hsa)
- PAH1 (phosphatidate phosphatase PAH1): marker via orthology, IEA based on LPIN1 (Hsa)
- GDH1 (glutamate dehydrogenase (NADP(+)) GDH1): implicated via orthology, IEA based on GLUD1 (Hsa)
- IZH3 (Izh3p): marker via orthology, IEA based on Adipor1 (Rno), Adipor2 (Rno) | implicated via orthology, IEA based on ADIPOR1 (Hsa)
- FZO1 (mitofusin): marker via orthology, IEA based on Mfn2 (Rno)
- ECM14 (putative metallocarboxypeptidase): marker via orthology, IEA based on CPB2 (Hsa)
- VMR1 (putative ATP-binding cassette multidrug transporter VMR1): implicated via orthology, IEA based on ABCC8 (Hsa)
- TEP1 (putative phosphatidylinositol-3,4,5-trisphosphate 3-phosphatase): implicated via orthology, IEA based on Pten (Rno) | marker via orthology, IEA based on PTEN (Hsa), Pten (Rno)
- NPP2 (nucleotide diphosphatase/phosphodiesterase NPP2): implicated via orthology, IEA based on ENPP1 (Hsa)
- HST1 (histone deacetylase HST1): implicated via orthology, IEA based on Sirt1 (Rno)
- FUS3 (mitogen-activated serine/threonine-protein kinase FUS3): implicated via orthology, IEA based on Mapk3 (Rno)
- SNF1 (AMP-activated serine/threonine-protein kinase catalytic subunit SNF1): implicated via orthology, IEA based on PRKAA2 (Hsa); IEA based on Prkaa1 (Rno)
- NPP1 (nucleotide diphosphatase/phosphodiesterase NPP1): implicated via orthology, IEA based on ENPP1 (Hsa)
- COQ2 (4-hydroxybenzoate octaprenyltransferase): marker via orthology, IEA based on Coq2 (Rno)
- GDH3 (glutamate dehydrogenase (NADP(+)) GDH3): implicated via orthology, IEA based on GLUD1 (Hsa)
- ACC1 (acetyl-CoA carboxylase ACC1): implicated via orthology, IEA based on Acaca (Rno), Acacb (Rno)
- PKC1 (protein kinase C): implicated via orthology, IEA based on Prkcb (Rno) | marker via orthology, IEA based on Prkcd (Rno), Prkcq (Rno)
- HFA1 (acetyl-CoA carboxylase HFA1): implicated via orthology, IEA based on Acaca (Rno), Acacb (Rno)
- EMI2 (putative glucokinase): implicated via orthology, IEA based on GCK (Hsa) | marker via orthology, IEA based on Gck (Rno)
- GSY2 (glycogen (starch) synthase GSY2): implicated via orthology, IEA based on GYS1 (Hsa)
- HSP60 (chaperone ATPase HSP60): marker via orthology, IEA based on Hspd1 (Rno)
- FAA2 (medium-chain fatty acid-CoA ligase FAA2): marker via orthology, IEA based on ACSL1 (Hsa)
- TEL1 (DNA-binding protein kinase TEL1): implicated via orthology, IEA based on ATM (Hsa) | marker via orthology, IEA based on Atm (Rno)
- ALD4 (aldehyde dehydrogenase (NADP(+)) ALD4): marker via orthology, IEA based on Aldh2 (Rno)
- DGA1 (diacylglycerol O-acyltransferase): marker via orthology, IEA based on Dgat2 (Rno)
- VPS73 (putative sugar transporter): marker via orthology, IEA based on SLC2A3 (Hsa), SLC2A4 (Hsa)
- KSS1 (mitogen-activated serine/threonine-protein kinase KSS1): implicated via orthology, IEA based on Mapk3 (Rno)
- CTT1 (catalase T): implicated via orthology, IEA based on CAT (Hsa)
- PTP1 (tyrosine protein phosphatase PTP1): marker via orthology, IEA based on PTPRF (Hsa), Ptpn1 (Rno) | implicated via orthology, IEA based on PTPN1 (Hsa), PTPRF (Hsa)
- ALD3 (aldehyde dehydrogenase (NAD(+)) ALD3): marker via orthology, IEA based on Aldh2 (Rno)
- TYE7 (Tye7p): marker via orthology, IEA based on Srebf1 (Rno) | implicated via orthology, IEA based on SREBF1 (Hsa)
- GYL1 (Gyl1p): implicated via orthology, IEA based on TBC1D4 (Hsa)
- PCP1 (rhomboid protease PCP1): implicated via orthology, IEA based on PARL (Hsa) | marker via orthology, IEA based on Parl (Rno)
- YMR085W (uncharacterized protein): marker via orthology, IEA based on Gfpt1 (Rno) | implicated via orthology, IEA based on GFPT1 (Hsa)
- GIP2 (Gip2p): implicated via orthology, IEA based on PPP1R3A (Hsa)
- CTA1 (catalase A): implicated via orthology, IEA based on CAT (Hsa)
- ALD2 (aldehyde dehydrogenase (NAD(+)) ALD2): marker via orthology, IEA based on Aldh2 (Rno)
- TSA1 (thioredoxin peroxidase TSA1): marker via orthology, IEA based on Prdx3 (Rno)
- HMX1 (Hmx1p): marker via orthology, IEA based on HMOX1 (Hsa)
- ALD6 (aldehyde dehydrogenase (NADP(+)) ALD6): marker via orthology, IEA based on Aldh2 (Rno)
- STE4 (G protein subunit beta): implicated via orthology, IEA based on GNB3 (Hsa)
- FIS1 (Fis1p): marker via orthology, IEA based on Fis1 (Rno)
- HXK1 (hexokinase 1): implicated via orthology, IEA based on GCK (Hsa) | marker via orthology, IEA based on Gck (Rno)
- GFA1 (glutamine--fructose-6-phosphate transaminase (isomerizing) GFA1): implicated via orthology, IEA based on GFPT1 (Hsa) | marker via orthology, IEA based on Gfpt1 (Rno)
- PTP3 (tyrosine protein phosphatase PTP3): implicated via orthology, IEA based on PTPRF (Hsa)
- OLE1 (stearoyl-CoA 9-desaturase): marker via orthology, IEA based on Scd (Rno)
- SIR2 (NAD-dependent histone deacetylase SIR2): implicated via orthology, IEA based on Sirt1 (Rno)
- VVS1 (Vvs1p): marker via orthology, IEA based on SLC2A3 (Hsa), SLC2A4 (Hsa)
- CAR1 (arginase): marker via orthology, IEA based on Arg1 (Rno)
- PIG2 (putative protein phosphatase regulator PIG2): implicated via orthology, IEA based on PPP1R3A (Hsa)
- CDC19 (pyruvate kinase CDC19): marker via orthology, IEA based on Pklr (Rno)
- GSY1 (glycogen (starch) synthase GSY1): implicated via orthology, IEA based on GYS1 (Hsa)
- YMR084W (putative glutamine--fructose-6-phosphate transaminase): implicated via orthology, IEA based on GFPT1 (Hsa) | marker via orthology, IEA based on Gfpt1 (Rno)
- HXK2 (hexokinase 2): marker via orthology, IEA based on Gck (Rno) | implicated via orthology, IEA based on GCK (Hsa)
- PYK2 (pyruvate kinase PYK2): marker via orthology, IEA based on Pklr (Rno)
- FAT1 (long-chain fatty acid transporter FAT1): marker via orthology, IEA based on SLC27A4 (Hsa), Slc27a1 (Rno) | implicated via orthology, IEA based on Slc27a1 (Rno)
- ZWF1 (glucose-6-phosphate dehydrogenase): marker via orthology, IEA based on G6pd (Rno)
- IZH1 (PAQR-type receptor): marker via orthology, IEA based on Adipor1 (Rno), Adipor2 (Rno) | implicated via orthology, IEA based on ADIPOR1 (Hsa)
- IZH2 (PAQR-type receptor): implicated via orthology, IEA based on ADIPOR1 (Hsa) | marker via orthology, IEA based on Adipor1 (Rno)
- GLK1 (glucokinase): marker via orthology, IEA based on Gck (Rno) | implicated via orthology, IEA based on GCK (Hsa)
- TSA2 (thioredoxin peroxidase TSA2): marker via orthology, IEA based on Prdx3 (Rno)
- FBP26 (fructose-2,6-bisphosphatase): marker via orthology, IEA based on Pfkfb1 (Rno)

Further genes annotated to more specific terms (2):
- DBP2 (DEAD-box ATP-dependent RNA helicase DBP2)
- HST2 (histone deacetylase HST2)
